Phenotype: behavioral arrest
Species: Mus musculus
Database: Mouse Genome Informatics, Mammalian Phenotype annotations of single-gene genotypes
Description: locomotor activity is interrupted by sudden periods of no movement
Identifier: MP:0008035
Synonyms: behavioural arrest
Parent terms: is a abnormal locomotor behavior

Genes whose perturbation gives this phenotype (6):
- Slc2a1 (solute carrier family 2 (facilitated glucose transporter), member 1): Slc2a1<Rgsc200>/Slc2a1<+> PMID:31399478
- Chrna4 (cholinergic receptor, nicotinic, alpha polypeptide 4): Chrna4<tm1Jbou>/Chrna4<+> PMID:17146052; Chrna4<tm1Jbou>/Chrna4<tm1Jbou> PMID:17146052; Chrna4<tm2Jbou>/Chrna4<+> PMID:17146052; 1 more
- Cacna2d2 (calcium channel, voltage-dependent, alpha 2/delta subunit 2): Cacna2d2<ent>/Cacna2d2<ent> PMID:14660671
- Slc9a1 (solute carrier family 9 (sodium/hydrogen exchanger), member 1): Slc9a1<swe>/Slc9a1<swe> PMID:9335342
- Hcrt (hypocretin): Hcrt<tm1Ywa>/Hcrt<tm1Ywa> PMID:10481909
- Lrfn4 (leucine rich repeat and fibronectin type III domain containing 4): Lrfn4<tm1(KOMP)Vlcg>/Lrfn4<tm1(KOMP)Vlcg> PMID:26321637
